# IDP phosphatase activity

Organism: Xenopus laevis
Source: Gene Ontology annotations
Aspect: molecular function
Evidence codes: IEA electronic annotation; ISS sequence or structural similarity

Catalysis of the reaction: IDP + H2O = IMP + H+ + phosphate.

Genes annotated directly (1):
- nudt16.L (nudix hydrolase 16 L homeolog): enables, IEA; ISS

Identifier: GO:1990003
Synonyms: IDPase activity; inosine diphosphatase activity; inosine-diphosphatase activity
Parent terms: is a nucleoside diphosphate phosphatase activity
